Organism: Saccharomyces cerevisiae S288C
Source: Gene Ontology annotations
Aspect: cellular component
Evidence codes: IDA direct assay; IMP mutant phenotype

Genes annotated directly (6):
- ADY4 (Ady4p): located in, IDA PMID:12796288; IMP PMID:12796288
- MPC54 (Mpc54p): located in, IDA PMID:10899120
- NUD1 (Nud1p): is active in, IDA PMID:42384729
- SPO74 (Spo74p): located in, IDA PMID:12796288; IMP PMID:12796288
- NDJ1 (Ndj1p): located in, IDA PMID:25897084
- SPO21 (Spo21p): located in, IDA PMID:10899120

GO term: meiotic spindle pole body
The microtubule organizing center that forms as part of the meiotic cell cycle; functionally homologous to the animal cell centrosome.
Identifier: GO:0035974
Parent terms: is a spindle pole body
